TG(18:3(6Z,9Z,12Z)/20:2n6/22:5(4Z,7Z,10Z,13Z,16Z))
Homo sapiens, Harmonizome dataset HMDB Metabolites of Enzymes

Link: http://www.hmdb.ca/metabolites/HMDB53089
Set type: metabolite
Association: protein-metabolite associations by manual literature curation
Measurement: association by literature curation

Genes (34):
- APOA1 (apolipoprotein A1)
- APOA4 (apolipoprotein A4)
- APOA5 (apolipoprotein A5)
- APOB (apolipoprotein B)
- APOC3 (apolipoprotein C3)
- APOE (apolipoprotein E)
- CD36 (CD36 molecule (CD36 blood group))
- CEL (carboxyl ester lipase)
- CES1 (carboxylesterase 1)
- CETP (cholesteryl ester transfer protein)
- CPT1A (carnitine palmitoyltransferase 1A)
- CPT1B (carnitine palmitoyltransferase 1B)
- CPT2 (carnitine palmitoyltransferase 2)
- DGAT1 (diacylglycerol O-acyltransferase 1)
- DGAT2 (diacylglycerol O-acyltransferase 2)
- LIPA (lipase A, lysosomal acid type)
- LIPC (lipase C, hepatic type)
- LIPE (lipase E, hormone sensitive type)
- LIPF (lipase F, gastric type)
- LIPG (lipase G, endothelial type)
- LPL (lipoprotein lipase)
- MGLL (monoglyceride lipase)
- MOGAT1 (monoacylglycerol O-acyltransferase 1)
- MOGAT2 (monoacylglycerol O-acyltransferase 2)
- MOGAT3 (monoacylglycerol O-acyltransferase 3)
- MTTP (microsomal triglyceride transfer protein)
- P4HB (prolyl 4-hydroxylase subunit beta)
- PLB1 (phospholipase B1)
- PNLIP (pancreatic lipase)
- PNLIPRP1 (pancreatic lipase related protein 1)
- PNLIPRP2 (pancreatic lipase related protein 2 (gene/pseudogene))
- PNPLA3 (patatin like domain 3, 1-acylglycerol-3-phosphate O-acyltransferase)
- PNPLA4 (patatin like domain 4, phospholipase and triacylglycerol lipase)
- SLC27A1 (solute carrier family 27 member 1)
